Therapeutic Target Database, clinical trial target

Drugs by highest clinical status
Phase 2: IPH-2101 (modulator)

Function: Receptor on natural killer (NK) cells for HLA-C alleles. Does not inhibit the activity of NK cells.
Class: Immunoglobulin
Synonyms: p58 natural killer cell receptor clone CL-49; p58 NK receptor CL-49; Natural killer-associated transcript 5; NKAT5; NKAT-5; NK receptor 183 ActI; MHC class I NK cell receptor; Killer cell immunoglobulin-like receptor 2DS2; CD158J; CD158 antigen-like family member J
Gene: KIR2DS2
Target: MHC class I NK cell receptor 2DS2 (CD158j)
